Organism: Saccharomyces cerevisiae S288C
Source: Gene Ontology annotations
Aspect: molecular function
Evidence codes: IBA biological aspect of ancestor; IDA direct assay; IEA electronic annotation; IMP mutant phenotype; RCA reviewed computational analysis

Genes annotated directly (2):
- FAS1 (tetrafunctional fatty acid synthase subunit FAS1): enables, IMP PMID:1100391; IDA PMID:374077; IEA; RCA (part of fatty acid biosynthetic process; occurs in cytosol; has input information biomacromolecule; has output water; has output information biomacromolecule); 5 more
- HTD2 (hydroxyacyl-thioester dehydratase HTD2): enables, IDA PMID:15387819; IEA; IBA

GO term: (3R)-hydroxyacyl-[acyl-carrier-protein] dehydratase activity
Catalysis of the reaction: a (3R)-hydroxyacyl-[acyl-carrier-protein] = a (2E)-enoyl-[acyl-carrier-protein] + H2O.
Identifier: GO:0019171
Synonyms: 3-hydroxyacyl-[acyl-carrier protein] dehydratase activity; 3-hydroxyacyl-ACP dehydratase activity
Parent terms: is a hydro-lyase activity
